Mixed connective tissue disease
Homo sapiens, Enrichr library Jensen DISEASES

Set type: genes associated with a disease
Resource: http://diseases.jensenlab.org/

Genes (15):
CENPB SNRPD3 HARS2 GTF2F1 SNRPC CD40LG EXOSC10 RPL7 SNRNP70 CCDC158 TNFRSF10A HSPG2 SNRPA ADGB HMGN2
